Organism: Mus musculus
Source: Mouse Genome Informatics, Mammalian Phenotype annotations of single-gene genotypes

Genes whose perturbation gives this phenotype (24):
- Card11 (caspase recruitment domain family, member 11): Card11<M4Btlr>/Card11<M4Btlr>; Card11<M4Btlr>/Card11<+>; Card11<m8Btlr>/Card11<m8Btlr>; 1 more
- Cd6 (CD6 antigen): Cd6<tm1Linf>/Cd6<tm1Linf> PMID:27909060
- Ebf1 (early B cell factor 1): Ebf1<m2Btlr>/Ebf1<m2Btlr>
- Irf8 (interferon regulatory factor 8): Irf8<tm1Hor>/Irf8<tm1Hor> PMID:21178004; Irf8<myls>/Irf8<+> PMID:21178004
- Itgb2 (integrin beta 2): Itgb2<m5Btlr>/Itgb2<m5Btlr>
- Jak3 (Janus kinase 3): Jak3<m8Btlr>/Jak3<m8Btlr>
- Klhl14 (kelch-like 14): Klhl14<tm1.1Jyw>/Klhl14<+> PMID:29939266
- Klhl6 (kelch-like 6): Klhl6<m1Btlr>/Klhl6<m1Btlr>
- Lnx1 (ligand of numb-protein X 1): Lnx1<tm1Lex>/Lnx1<tm1Lex>
- Lta (lymphotoxin A): Lta<hlb382>/Lta<hlb382> PMID:18384745
- Pik3ap1 (phosphoinositide-3-kinase adaptor protein 1): Pik3ap1<m2Btlr>/Pik3ap1<m2Btlr>
- Pik3r1 (phosphoinositide-3-kinase regulatory subunit 1): Pik3r1<M2Btlr>/Pik3r1<+>; Pik3r1<m3Btlr>/Pik3r1<m3Btlr>
- Pnp (purine-nucleoside phosphorylase): Pnp<m2Btlr>/Pnp<m2Btlr>
- Prkdc (protein kinase, DNA activated, catalytic polypeptide): Prkdc<m4Btlr>/Prkdc<m4Btlr>; Prkdc<M9Btlr>/Prkdc<M9Btlr>; Prkdc<M9Btlr>/Prkdc<+>
- Ptpn6 (protein tyrosine phosphatase, non-receptor type 6): Ptpn6<m3Btlr>/Ptpn6<m3Btlr>
- Ptprc (protein tyrosine phosphatase receptor type C): Ptprc<m2Btlr>/Ptprc<m2Btlr>; Ptprc<m3Btlr>/Ptprc<m3Btlr>
- Rac2 (Rac family small GTPase 2): Rac2<M2Btlr>/Rac2<M2Btlr>; Rac2<M2Btlr>/Rac2<+>; Rac2<m3Btlr>/Rac2<m3Btlr>; 1 more
- Rasgrp1 (RAS guanyl releasing protein 1): Rasgrp1<m3Btlr>/Rasgrp1<m3Btlr>
- Rorc (RAR-related orphan receptor gamma): Rorc<m3Btlr>/Rorc<m3Btlr>
- Siglecg (sialic acid binding Ig-like lectin G): Siglecg<tm1Lnit>/Siglecg<tm1Lnit> PMID:17572677
- Spi1 (Spi-1 proto-oncogene): Spi1<tm1.3Dgt>/Spi1<tm1.3Dgt> PMID:16311598
- Stk4 (serine/threonine kinase 4): Stk4<m2Btlr>/Stk4<m2Btlr>; Stk4<m4Btlr>/Stk4<m4Btlr>
- Tnip1 (TNFAIP3 interacting protein 1): Tnip1<m1Btlr>/Tnip1<m1Btlr>
- Xrcc5 (X-ray repair complementing 5): Xrcc5<m1Btlr>/Xrcc5<m1Btlr>

Phenotype: increased B-1b cell number
greater number of the B-1 B cell subset not bearing the CD5 surface marker, but having other phenotypic attributes of a B-1 B cell
Identifier: MP:0008169
Synonyms: increased number of B-1b cells
Parent terms: is a increased B-1 B cell number; is a abnormal B-1b B cell morphology
